SLC15A5 (Homo sapiens): relations recorded in curated interaction databases

SLC15A5 interacts with PDZK1 (IntAct) [PMID 29144123, 30126976]; SCRIB (IntAct) [PMID 24550280, 29144123, 30126976].